Disease: Neurotrophic keratitis
Species: Homo sapiens
Database: DisGeNET, all sources
UMLS: C0339296
Class: Disease or Syndrome

Score below 0.1, mostly text-mined (7):
- NGF (nerve growth factor)
- TAC1 (tachykinin precursor 1)
- TMSB4X (thymosin beta 4 X-linked)
- TYRP1 (tyrosinase related protein 1)
- NRP1 (neuropilin 1)
- TBPL1 (TATA-box binding protein like 1)
- SEMA3C (semaphorin 3C)
